# Highly expressed in Retinal pigment epithelial cell

Organism: Rattus norvegicus
Source: miEAA, Cellular miRNAome Highly expressed mature

microRNAs (11):
- rno-let-7c-5p
- rno-miR-30a-5p
- rno-miR-100-5p
- rno-miR-191a-5p
- rno-miR-181a-5p
- rno-miR-21-5p
- rno-miR-222-3p
- rno-miR-204-5p
- rno-miR-92a-3p
- rno-miR-27a-3p
- rno-miR-22-3p
